Disease: Dystonia 38, susceptibility to
Species: Rattus norvegicus
Database: Rat Genome Database disease ontology annotations
Description: An autosomal dominant disorder characterized by the onset of focal dystonia in childhood or the early teenage years. Conferred by heterozygous mutation in the ATP5F1B gene on chromosome 12q13.
Identifier: DOID:9009429
Synonyms: DYT38
Parent terms: is a dystonia
Evidence codes: ISO sequence orthology

Genes annotated directly (1):
- Atp5f1b (ATP synthase F1 subunit beta): ISO from ClinVar; ISO from OMIM
